Organism: Homo sapiens
Source: Enrichr library HuBMAP ASCTplusB augmented 2022
Set type: marker genes of a cell type
Resource: https://hubmapconsortium.github.io/ccf-asct-reporter/

Genes (101):
TRGC1, AOAH, IGKC, VSIG4, LY86, GZMB, FMO2, FCGR3B, CCR5, CYTH4, AIF1, FGR, CD300LF, GIMAP7, HLA-DRB3, MNDA, TNFSF8, FOLR2, IRAG2, FCGR2B, GMFG, RAMP3, CLEC10A, CXCL9, C1QB,
RNASE1, CSF1R, RNASE6, FCER1G, PLEK, CCR2, MPEG1, DOK2, TREM2, CD86, MRC1, GPR65, S100A8, ADORA3, CD244, P2RY13, FCER1A, CD1C, SELP, C1QC, HCK, MS4A7, IDO1, LYZ, CD14,
MS4A6A, GIMAP8, C1QA, CD48, GIMAP4, BIN2, FPR3, TMEM273, PARVG, LAPTM5, SLA, NKG7, FCGR3A, TRDC, SASH3, MS4A4A, GZMK, GIMAP6, GZMA, C3AR1, CD2, CCR1, HLA-DRA, CCRL2, F13A1,
JAML, FYB1, CD3D, CD53, CMKLR1, SIGLEC7, TRGC2, RGS18, FCGR2C, FGL2, NCF4, TYROBP, HCLS1, CCL4, CARD16, GIMAP1, CD3E, SAMSN1, LILRB2, RGS1, LCP2, GIMAP5, CYTIP, PTPRC, CD300A,
SLAMF1

Set: Non-Classical monocyte - Kidney
